Organism: Homo sapiens
Source: ChEA3 tissue library, breast
Content: genes co-expressed with the factor in samples of this tissue

Co-expressed genes (300):
ATXN3, C4orf36, CLN5, ASB3, CSPG4P12, ORC4, CCDC125, CYB5R5, TOGARAM2, FGF13, KLRD1, TMEM212, ZNF519, WDPCP, RPS6KA5, WTIP, PARP15, ZKSCAN3, KPNA5, ALG11, ZNF506, CDKL5, CA5A, CACNB4, STK33,
ACOT11, ZNF562, AL023806.1, FAM241A, ZNF670-ZNF695, PCDHA4, SULT1B1, MTO1, SLC35E3, MORC4, AL136097.1, MCF2L2, TCTN1, GSG1, ARL10, ZNF891, ZNF383, EYS, ODF2L, CRYBB2P1, FRK, ANKRD36BP2, GNRHR2, TCAF2, OPHN1,
ERVW-1, NEDD4, EPB41L4A, LRIG2, UNC80, FTO, FSIP2, ABCC9, RPAP2, SLFN12L, CFAP69, MIPOL1, INTU, ASTN2, BLOC1S6, CCDC30, CCDC122, GALR1, RP11-153M7.3, HERC2P8, KCNV1, TMEM182, GADL1, CYB5R4, MTRFR,
MYLK3, ZNF471, CYP3A5, ZNF493, ATP10B, POLR1HASP, TMEM45A, HERC2P5, NOPCHAP1, INO80C, CHST12, RP11-169L17.3, PPP5D1P, ATP9B, RP11-455G16.1, RP11-111M22.2, HTN1, AKR1B15, C2CD3, ZSCAN30, SLC9A4, FBXL2, AC073333.1, CYSLTR1, AC109486.1,
ADAM32, HELB, KIR3DX1, AC008072.1, XRCC2, APOL4, HLA-DQA1, ZNF793, ZNF850, CCDC144A, AC004813.1, SLC38A6, CFAP92, COL28A1, GLIPR1L2, L2HGDH, RP5-1000K24.2, XKR9, OLA1P3, LRRC57, TPH2, ACBD7, RASEF, DNAL1, TTC34,
TBC1D32, CAPS2, SCAND2P, RP11-484L7.2, AF111168.1, DPY19L2P2, ADCY2, ZNF225, EPPIN, PPIP5K2, SMAD2, SLC6A20, CFLAR, C4BPB, FAM228B, ZNF8, TMEM236, CTCFL, HEMK1, LCLAT1, PATE4, TMEM192, ZNF549, TRMT9B, GYG2P1,
KIAA1328, AC017081.1, AC017081.3, ZNF37BP, RP11-74M13.4, GABPB2, CECR7, SHISA9, SLC4A5, MAPKAPK5, RP11-10O17.1, HHLA1, SHPRH, RILPL2, ZNF766, CHRNA7, ZC3H11D, CTD-2311M21.2, B4GALNT2, KLHL33, TMC2, HINFP, GRAMD4P3, ARL17A, METTL2B,
ZNF440, FAM169BP, OR7D2, PGM5P2, FCRL5, MED9, IGFL4, PEAK1, NPAP1, C2orf81, ZNF280D, AP4S1, C5AR2, LDHAL6CP, RP11-307A17.2, ASPA, SAG, CHST6, ZNF674, AC009060.1, CCDC169, TPRXL, RNF125, TIGD1, CASP10,
ZNF70, LINC02210, RAD51D, SPP2, LYRM7, REL, ZNF829, BCO2, DRAXIN, SCN3B, TEX35, HTN3, ZNF774, DYNAP, LINC02898, PLEKHA5, ARHGAP22, ABCA9, MORN3, TCEANC2, ZNF611, RP11-308D16.2, EFCAB12, ZNF154, TCF23,
CACNG8, PLCXD1, ZNF765, CCDC90B, TYW5, ZNF568, HYKK, AGO3, AL590235.1, MAB21L3, ORC6, EFCAB3, ATP6V0A2, ANKRD20A19P, TFPI, PIGP, SLC27A5, RDH16, MPV17L, OR7E94P, FAM135B, AP002962.1, CCT6B, RP11-749H20.3, SCRN3,
CDH8, ABRAXAS1, ACSM2A, TBC1D8B, AC156455.2, NIBAN3, CATSPER2, ST3GAL2, SLC14A2, SCAI, C12orf76, LINC00680, TPM3P9, CNKSR3, ADAMTSL3, PAAF1, ARHGAP28, ZNF37A, OPA3, CFAP54, ROCK1P1, CDH7, FGGY, GTF2IRD2, ZNF385C,
MGAT4C, MEIOC, UGGT2, SCART1, CORIN, ZNF264, SPRYD4, SLC7A14, REXO1L1P, MYOM3, OR4A14P, MMS22L, PACRGL, SLC25A16, EFCAB6, SPINK9, RP11-47I22.4, CFAP221, FAM153B, RPS6KL1, ZNF667, USP33, LRRK1, ZNF780A, C2orf92

Transcription factor: ZNF445 (zinc finger protein 445)
